microRNA set: aryl hydrocarbon receptor binding (GO:0017162)
Species: Homo sapiens
Database: miEAA, GO Annotations indirect mature

microRNAs (82):
hsa-miR-6817-3p hsa-miR-548ac hsa-miR-4789-3p hsa-miR-3941 hsa-miR-7515 hsa-miR-548j-3p hsa-miR-7110-3p hsa-miR-548az-3p hsa-miR-16-5p hsa-miR-4639-3p hsa-miR-6750-5p hsa-miR-548ah-5p hsa-miR-3609 hsa-miR-544a hsa-miR-6505-3p hsa-miR-7-5p hsa-miR-548ar-3p hsa-miR-4280 hsa-miR-8485 hsa-miR-548x-3p hsa-miR-877-3p hsa-miR-122b-3p hsa-miR-200c-3p hsa-miR-27b-3p hsa-miR-6864-5p
hsa-miR-8059 hsa-miR-107 hsa-miR-142-3p hsa-miR-93-5p hsa-miR-3674 hsa-miR-548a-3p hsa-miR-548ae-3p hsa-let-7e-5p hsa-miR-1185-5p hsa-miR-21-3p hsa-miR-548bb-3p hsa-miR-362-3p hsa-miR-329-3p hsa-miR-6822-5p hsa-miR-548aj-3p hsa-miR-548d-3p hsa-miR-548e-3p hsa-miR-19b-3p hsa-miR-494-3p hsa-miR-4717-3p hsa-miR-193b-3p hsa-miR-548aq-3p hsa-miR-6828-5p hsa-miR-603 hsa-miR-1304-3p
hsa-miR-933 hsa-miR-27a-3p hsa-miR-548ah-3p hsa-miR-19a-3p hsa-miR-513a-5p hsa-miR-218-5p hsa-miR-548z hsa-miR-8060 hsa-miR-4471 hsa-miR-200b-3p hsa-miR-429 hsa-miR-615-3p hsa-miR-5582-3p hsa-miR-4494 hsa-miR-324-5p hsa-miR-4798-3p hsa-miR-26b-5p hsa-miR-550b-3p hsa-miR-3120-3p hsa-miR-137-3p hsa-miR-6073 hsa-miR-3680-5p hsa-miR-6844 hsa-miR-3179 hsa-miR-548f-3p
hsa-miR-548h-3p hsa-miR-1252-5p hsa-miR-6873-3p hsa-miR-548am-3p hsa-miR-335-5p hsa-miR-539-5p hsa-miR-221-3p
